FAD-AMP lyase (cyclizing) activity (GO:0034012)
Homo sapiens, miEAA, GO Annotations indirect mature

microRNAs (13):
- hsa-miR-4524b-3p
- hsa-miR-8055
- hsa-miR-744-3p
- hsa-miR-26b-5p
- hsa-miR-4423-5p
- hsa-miR-4524a-3p
- hsa-miR-6864-3p
- hsa-miR-6501-5p
- hsa-miR-3672
- hsa-miR-4315
- hsa-miR-129-5p
- hsa-miR-1182
- hsa-miR-4790-5p
